Organism: Canis lupus familiaris
Source: Gene Ontology annotations
Aspect: biological process
Evidence codes: IEA electronic annotation; ISS sequence or structural similarity

Genes annotated directly (2):
- KLRD1 (killer cell lectin like receptor D1): involved in, IEA; ISS
- PTPRC (protein tyrosine phosphatase receptor type C): involved in, IEA

GO term: negative regulation of T cell mediated cytotoxicity
Any process that stops, prevents, or reduces the rate of T cell mediated cytotoxicity.
Identifier: GO:0001915
Synonyms: down regulation of T cell mediated cytotoxicity; down-regulation of T cell mediated cytotoxicity; downregulation of T cell mediated cytotoxicity; negative regulation of T cell mediated apoptosis; negative regulation of T cell mediated cell death; negative regulation of T cell mediated cell killing
Parent terms: is a negative regulation of leukocyte mediated cytotoxicity; is a regulation of T cell mediated cytotoxicity; is a negative regulation of T cell mediated immunity
Regulates: negatively regulates T cell mediated cytotoxicity
